# axial budding pattern: decreased

Organism: Saccharomyces cerevisiae S288C
Source: Saccharomyces Genome Database phenotype annotations

Localization of the newly emerging bud near the site of the previous bud.

Genes whose perturbation gives this phenotype (31):
- AFI1 (Afi1p): null, classical genetics, random or bipolar pattern; 14% PMID:18397879
- ARF3 (Arf family GTPase ARF3): null, classical genetics PMID:17425670
- ARP2 (actin-related protein 2): conditional, classical genetics, elevated temperature (37°C), mutant cells bud randomly, rather than axially as observed in wt PMID:8698808
- AXL1 (Axl1p): null, classical genetics, in a MATa haploid PMID:7990931
- AXL2 (Axl2p): null, classical genetics, in a haploid cell PMID:8846915
- BEM1 (phosphatidylinositol-3-phosphate-binding protein BEM1): null, classical genetics, minimal media, axial budding reduced to 38% PMID:31940256
- BUD2 (GTPase-activating protein BUD2): reduction of function, classical genetics, in a MATalpha haploid PMID:2065354
- BUD3 (Bud3p): reduction of function, classical genetics, in a MATalpha haploid PMID:2065354; null, classical genetics, in a haploid cell PMID:8846915
- BUD4 (Bud4p): reduction of function, classical genetics, in a MATalpha haploid PMID:2065354; null, classical genetics, in a MATa haploid PMID:7990931; unspecified, classical genetics, haploid cells display a mixture of axial and bipolar budding patterns; naturally occuring bud4 mutat PMID:15947194; 2 more
- BUD5 (Ras family guanine nucleotide exchange factor BUD5): null, classical genetics, in a MATa haploid PMID:7990931
- BUD7 (exomer complex subunit): null, homozygous diploid, null mutant buds randomly, rather than in a bipolar pattern, as observed in wt diploids PMID:16498409
- CBK1 (serine/threonine protein kinase CBK1): null, classical genetics, increased random budding pattern in a W303 derivative expressing BUD4 to correct an axial budding de PMID:12972564
- CDC10 (septin CDC10): conditional, classical genetics, semi-permissive temperature (30°C), in haploid cells PMID:8320260
- CDC11 (septin CDC11): conditional, classical genetics, semi-permissive temperature (30°C), in haploid cells PMID:8320260
- CDC12 (septin CDC12): conditional, classical genetics, semi-permissive temperature (30°C), in haploid cells PMID:8320260
- CDC24 (Rho family guanine nucleotide exchange factor CDC24): conditional, classical genetics, permissive temperature (25°C), random budding pattern with 11% of cells displaying an axial pattern compared to 97% of wt cells PMID:14988726
- CDC3 (septin CDC3): conditional, classical genetics, semi-permissive temperature (30°C), in haploid cells PMID:8320260
- CDC42 (Rho family GTPase CDC42): conditional, classical genetics, semi-permissive temperature (30°C), exhibit a bipolar budding pattern compared to the axial pattern observed in wt cells PMID:25002677
- CHS2 (chitin synthase CHS2): null, classical genetics, null mutant exhibits an abnormal non-axial budding pattern PMID:11839781
- CHS5 (Chs5p): null, homozygous diploid, null mutant buds randomly, rather than in a bipolar pattern, as observed in wt diploids PMID:16498409
- ERV14 (cornichon family protein): null, classical genetics, in haploid cells PMID:9732282
- HKR1 (Hkr1p): reduction of function, classical genetics, increased percentage of cells with bipolar budding scars as well as random and abnormal budding scar PMID:8550469
- HYM1 (Hym1p): null, classical genetics, increased random budding pattern in a W303 derivative expressing BUD4 to correct an axial budding de PMID:12972564
- KIC1 (putative serine/threonine protein kinase KIC1): null, classical genetics, increased random budding pattern in a W303 derivative expressing BUD4 to correct an axial budding de PMID:12972564
- MOB2 (Mob2p): null, classical genetics, increased random budding pattern in a W303 derivative expressing BUD4 to correct an axial budding de PMID:12972564
- MYO1 (myosin 1): null, classical genetics, null mutant exhibits an abnormal non-axial budding pattern PMID:11839781
- PFY1 (profilin): null, classical genetics, null mutant buds randomly, rather than axially as observed in wt PMID:11014808
- RGA1 (GTPase-activating protein RGA1): null, classical genetics, 78% display a nonaxial budding pattern of which 51% have a bipolar pattern and 27% a random pattern  PMID:12455995
- RSR1 (Ras family GTPase RSR1): reduction of function, classical genetics, in a MATalpha haploid PMID:2065354; null, classical genetics, in a haploid cell PMID:8846915; null, classical genetics, random budding pattern in 94% of cells; 2% display an axial pattern compared to 94% of wt cells PMID:12058023; 1 more
- SCD5 (Scd5p): conditional, classical genetics, elevated temperature (34°C), random bud scar placement in >72% of cells, rather than the normal haploid axial budding pattern PMID:12181333
- TAO3 (Tao3p): null, classical genetics, increased random budding pattern in a W303 derivative expressing BUD4 to correct an axial budding de PMID:12972564
